mitochondrial promoter sequence-specific DNA binding
Candida dubliniensis CD36, Gene Ontology annotations

Binding to a DNA region that controls the transcription of the mitochondrial DNA.

Identifier: GO:0001018
Parent terms: is a transcription cis-regulatory region binding
Aspect: molecular function
Evidence codes: IEA electronic annotation

Genes annotated directly (1):
- RPO41 (DNA-directed RNA polymerase): enables, IEA
